Organism: Mus musculus
Source: Gene Ontology annotations
Aspect: biological process
Evidence codes: IBA biological aspect of ancestor; IEA electronic annotation; IMP mutant phenotype; ISO sequence orthology; ISS sequence or structural similarity

Genes annotated directly (6):
- Prkcd (protein kinase C, delta): involved in, ISO
- Slc1a2 (solute carrier family 1 (glial high affinity glutamate transporter), member 2): involved in, IEA; ISO
- Ntsr1 (neurotensin receptor 1): involved in, ISO; IEA
- Gfap (glial fibrillary acidic protein): acts upstream of or within positive effect, IMP PMID:15135219
- Slc1a3 (solute carrier family 1 (glial high affinity glutamate transporter), member 3): involved in, IMP PMID:28032905; ISS; IBA; IEA; 1 more
- Slc1a1 (solute carrier family 1 (neuronal/epithelial high affinity glutamate transporter, system Xag), member 1): involved in, IEA; ISO

GO term: D-aspartate import across plasma membrane
The directed import of D-aspartate from the extracellular region across the plasma membrane and into the cytosol.
Identifier: GO:0070779
Synonyms: D-aspartate import into cell; D-aspartate uptake
Parent terms: is a D-aspartate transmembrane transport; is a amino acid import across plasma membrane
